# Bisoprolol Action Pathway

Organism: Mus musculus
Source: SMPDB, Enrichment Map gene sets
Note: members projected from human orthologs

Genes (40):
- Abcc8 (ATP-binding cassette, sub-family C member 8)
- Abcc9 (ATP-binding cassette, sub-family C member 9)
- Adrb1 (adrenergic receptor, beta 1)
- Atp1a1 (ATPase, Na+/K+ transporting, alpha 1 polypeptide)
- Atp1a2 (ATPase, Na+/K+ transporting, alpha 2 polypeptide)
- Atp1a3 (ATPase, Na+/K+ transporting, alpha 3 polypeptide)
- Atp1b1 (ATPase, Na+/K+ transporting, beta 1 polypeptide)
- Atp1b2 (ATPase, Na+/K+ transporting, beta 2 polypeptide)
- Atp1b3 (ATPase, Na+/K+ transporting, beta 3 polypeptide)
- Atp2a2 (ATPase, Ca++ transporting, cardiac muscle, slow twitch 2)
- Cacna1c (calcium channel, voltage-dependent, L type, alpha 1C subunit)
- Cacna1g (calcium channel, voltage-dependent, T type, alpha 1G subunit)
- Cacna1h (calcium channel, voltage-dependent, T type, alpha 1H subunit)
- Cacna2d2 (calcium channel, voltage-dependent, alpha 2/delta subunit 2)
- Cacnb1 (calcium channel, voltage-dependent, beta 1 subunit)
- Chrm2 (cholinergic receptor, muscarinic 2, cardiac)
- Dlg1 (discs large MAGUK scaffold protein 1)
- Hcn4 (hyperpolarization-activated, cyclic nucleotide-gated K+ 4)
- Kcna5 (potassium voltage-gated channel, shaker-related subfamily, member 5)
- Kcnd3 (potassium voltage-gated channel, Shal-related family, member 3)
- Kcne1 (potassium voltage-gated channel, Isk-related subfamily, member 1)
- Kcne2 (potassium voltage-gated channel, Isk-related subfamily, gene 2)
- Kcnh2 (potassium voltage-gated channel, subfamily H (eag-related), member 2)
- Kcnj11 (potassium inwardly rectifying channel, subfamily J, member 11)
- Kcnj2 (potassium inwardly-rectifying channel, subfamily J, member 2)
- Kcnj3 (potassium inwardly-rectifying channel, subfamily J, member 3)
- Kcnj4 (potassium inwardly-rectifying channel, subfamily J, member 4)
- Kcnj5 (potassium inwardly-rectifying channel, subfamily J, member 5)
- Kcnj8 (potassium inwardly-rectifying channel, subfamily J, member 8)
- Kcnk1 (potassium channel, subfamily K, member 1)
- Kcnq1 (potassium voltage-gated channel, subfamily Q, member 1)
- Prkaca (protein kinase, cAMP dependent, catalytic, alpha)
- Prkar1a (protein kinase, cAMP dependent regulatory, type I, alpha)
- Ryr2 (ryanodine receptor 2, cardiac)
- Scn5a (sodium channel, voltage-gated, type V, alpha)
- Slc8a1 (solute carrier family 8 (sodium/calcium exchanger), member 1)
- Snta1 (syntrophin, acidic 1)
- Sntb1 (syntrophin, basic 1)
- Sntb2 (syntrophin, basic 2)
- Tpm2 (tropomyosin 2, beta)

Identifier: SMP0000300
